Set: regulation of synaptic transmission, glutamatergic (GO:0051966)
Species: Caenorhabditis elegans
Database: WormEnrichr library GO Biological Process 2018
Set type: genes annotated to a Gene Ontology biological process

Genes (9):
- sol-1 (Suppressor of lurcher protein 1)
- F35H10.10 (G-protein coupled receptors family 3 profile domain-containing protein)
- sol-2 (CUB domain-containing protein)
- mgl-1 (G-protein coupled receptors family 3 profile domain-containing protein;putative metabotropic glutamate receptor mgl-1)
- C30A5.10 (uncharacterized protein)
- mgl-2 (G-protein coupled receptors family 3 profile domain-containing protein)
- stg-1 (STarGazin (mammalian calcium channel) homolog)
- stg-2 (STarGazin (mammalian calcium channel) homolog)
- mgl-3 (G-protein coupled receptors family 3 profile domain-containing protein)
